Organism: Homo sapiens
Source: ChEA3 tissue library, prostate
Content: genes co-expressed with the factor in samples of this tissue

Co-expressed genes (300):
R3HDM2, POLR1HASP, AKAP13, HAPSTR1, NAA60, SLC71A3P, HMBOX1, PDPK2P, NFATC3, ZNF154, PDXDC2P, BMS1P1, PDXDC1, SPDYE1, RP11-384K6.6, TPTEP1, PRICKLE2, TAOK1, FOXN3, MRPS31P5, RP11-252A24.2, SUGT1, TTBK2, SPDYE5, AF011889.5,
PARGP1, SUZ12P1, CHFR, GTF2IP12, SYNM, OR2A9P, EIF4ENIF1, UHRF2P1, IRAK3, MTHFD1P1, LRRC37A3, ZNF518A, LRRC37B, LRRC37BP1, ITPRIPL2, RP11-295P9.13, STARD13, NBEA, UBE2Q2P1, ZRANB1, MMP25, RP11-726G1.1, PDPR, ZNF345, ADAM20P1,
FAM153B, SMG1P1, TRPC4, SBF2, LMOD1, HNRNPA1P14, KCNJ13, DNM1P51, RPL7P52, TPTE2P5, LRRC37A2, CRTC3, ZNF839P1, BMS1P2, ADAM20, RRN3P1, TAS2R12P, RRN3P2, CSPG4, RP11-419C5.2, CCDC180, INO80D, BBOF1, SSPN, CD99P1,
EPC1, UBE2Q2P2, DET1, RP11-106M3.2, OR5BK1P, IQSEC3, RP11-686G8.1, MRTFB, DIP2C-AS1, TIMM23B, CCPG1, GPATCH2L, ZNF337, GANC, ASXL3, NR2E3, TIAM2, HECTD4, KRT18P60, EEF1DP7, RP11-98L12.2, KANSL1, KMT2A, ATXN2, RP11-574K11.31,
XYLT1, SUGT1P3, CSPG4P11, YLPM1, CDYL2, MYADM, EP400, TIRAP, DISC1, TRMT44, RORA, POM121L9P, MED13L, CACNB2, CAPN3, MARF1, RPL23AP11, CCDC196, MYO9A, SMG1, SERTM2, NFAT5, SRD5A2, ZNF462, NBPF12,
LRCH3, TCF7L2, RP11-815J4.6, GPR65, RP11-323I15.3, TRIOBP, RP11-174O3.3, LDHAL6B, HLA-L, SIAH1, STAB2, SNX20, CLEC19A, CELF6, SMIM31, CYP2G1P, GABARAPL1, GAN, SERGEF, GTF2IP7, ALG1L2, FDPSP7, CLCP1, ACKR5, PIGL,
CREBBP, SVIL2P, TAF1, BLID, CARINH, ANKRD6, SDHAP1, RP11-96C23.11, SH3BP5, ZFP90, FARP1, AP000769.1, CLMN, RP11-741G21.1, CTD-2666L21.1, SLC6A21P, PGR, FAM153CP, PKD1L3, TPM1, CCL3, PPP2R2D, TET1, SEPTIN7P6, OR5BT1P,
PRKG1, RAB40A, RP11-477J21.2, ACOT6, CSPG4P13, RP11-848P1.9, FBXL20, AFF1, RP3-449O17.1, CACNA1C, GNG2, HNRNPA1P62, ARIH1, CTXND1, NBPF9, GRIFIN, SMG1P3, ZNF586, RP11-885B4.2, MTURN, WDFY3, UBE2Q2P16, ROCK1, TTN, ZNF839,
FAM90A1, CPEB2, ZNF512, RP11-231C14.6, MYO1H, RP11-308D16.2, RP11-69H7.2, KIZ, SRRM2, PLEKHM3, FAM153A, RP11-572F4.1, PIK3R6, RP11-274B21.13, RP11-266K4.1, RP13-726E6.2, EP300, FAM90A2P, CSPG4P10, RP11-697N18.3, FRMD4A, RP11-74M13.5, RP11-182J1.14, NCOR1, CRAMP1,
ABCB1, PDPK1, RP13-33H18.1, RP11-33B1.1, RSKR, SUGT1P2, GOLGA8N, RP3-354N19.3, AC006116.20, RTL1, RPL13P6, L3MBTL1, HMGN2P46, VWF, BMS1P3, LIMD1, PLA2R1, RASGRP1, ZNF701, ACTG1P10, MYL9, RPL23AP51, ZNF831, TMC3, SIGLEC6,
RP11-566K19.5, PRDM11, FBXL13, CYP4F24P, IDS, ZC3H6, CLUHP3, SNCAIP, TPTE2P3, PTP4A1P6, TTC6, ARL17B, NBPF1, ARSLP1, IL21R, NPIPB5, CHST4, GBGT1, RP11-727A23.8, RP11-342A23.1, NINJ2, GOLGA8M, RP11-157L3.6, RP11-407P15.1, FUT4,
HERC1, ZNF280D, GUCY2C, HMGN2P27, OR8T1P, CCDC33, ADGRG3, NOTCH2NLA, RP11-382B18.5, NKAPP1, RP11-274B21.1, EMP2, RAI2, AC027682.1, ULK4P2, SCIMP, RP11-236F9.2, ADGRD1, NUTM2D, RP13-210D15.9, ZC3H12B, CSPG4P12, BMS1P21, PCBP2, CLDN34

Transcription factor: ATF7 (activating transcription factor 7)
